# positive regulation of synaptic transmission, glycinergic

Organism: Mus musculus
Source: Gene Ontology annotations
Aspect: biological process
Evidence codes: IMP mutant phenotype

Any process that activates or increases the frequency, rate or extent of glycinergic synaptic transmission. Glycinergic synaptic transmission is the process of communication from a neuron to another neuron across a synapse using the neurotransmitter glycine.

Genes annotated directly (1):
- Slc7a10 (solute carrier family 7 (cationic amino acid transporter, y+ system), member 10): involved in, IMP PMID:25755256; IMP PMID:27759100

Identifier: GO:0060094
Synonyms: positive regulation of glycinergic synaptic transmission
Parent terms: is a positive regulation of synaptic transmission; is a regulation of synaptic transmission, glycinergic
Regulates: positively regulates synaptic transmission, glycinergic
